Phenotype: chemical compound accumulation: decreased (coenzyme A)
Species: Saccharomyces cerevisiae S288C
Database: Saccharomyces Genome Database phenotype annotations
Parent terms: is a chemical compound accumulation: decreased

Genes whose perturbation gives this phenotype (1):
- CAB5 (putative dephospho-CoA kinase): reduction of function, classical genetics, level of CoA in the mitochondrial is reduced to 40% compared to wt PMID:24360804
